miRNA metabolic process
Mus musculus, Gene Ontology annotations

The chemical reactions and pathways involving miRNA, microRNA, a class of single-stranded RNA molecules of about 21-23 nucleotides in length, which regulates gene expression.

Identifier: GO:0010586
Synonyms: microRNA metabolic process
Parent terms: is a RNA metabolic process
Child terms with annotated genes: miRNA catabolic process (13); miRNA transcription (3)
Aspect: biological process
Evidence codes: IDA direct assay; IEA electronic annotation; IMP mutant phenotype; ISO sequence orthology; ISS sequence or structural similarity

Genes annotated directly (10):
- Lin28a (lin-28 homolog A): acts upstream of or within, IDA PMID:20179095
- Ddx17 (DEAD box helicase 17): involved in, ISS; IEA; ISO
- Tut7 (terminal uridylyl transferase 7): involved in, ISS; ISO
- Ago1 (argonaute RISC catalytic subunit 1): acts upstream of or within, IDA PMID:22053081
- Khsrp (KH-type splicing regulatory protein): involved in, ISS; ISO
- Ago4 (argonaute RISC catalytic subunit 4): acts upstream of or within, IMP PMID:22863743
- Ago2 (argonaute RISC catalytic subunit 2): acts upstream of or within, IDA PMID:22053081
- Drosha (drosha, ribonuclease type III): acts upstream of or within, IMP PMID:20424607
- Gm10768 (predicted gene 10768): acts upstream of or within, IDA PMID:29363576; IMP PMID:29363576
- Tut4 (terminal uridylyl transferase 4): involved in, IMP PMID:19701194; IDA PMID:28671666; ISS; IEA; 1 more

Further genes annotated to more specific terms (13):
- Elob (elongin B)
- Ddx43 (DEAD box helicase 43)
- Zc3h12a (zinc finger CCCH type containing 12A)
- Dis3l2 (DIS3 like 3'-5' exoribonuclease 2)
- Eloc (elongin C)
- Elobl (elongin B-like)
- Tent4b (terminal nucleotidyltransferase 4B)
- Snd1 (staphylococcal nuclease and tudor domain containing 1)
- Lin28b (lin-28 homolog B)
- Zswim8 (zinc finger SWIM-type containing 8)
- Tent2 (terminal nucleotidyltransferase 2)
- Parn (poly(A)-specific ribonuclease (deadenylation nuclease))
- Ddx5 (DEAD box helicase 5)
